Transcription factor: NEUROD6 (neuronal differentiation 6)
Species: Homo sapiens
Database: ChEA3 tissue library, endocrine glands
Content: genes co-expressed with the factor in samples of this tissue

Co-expressed genes (300):
RAC1P6, MTCO3P20, IGLVIV-64, CYCSP53, CTD-2008P7.7, DNM1P50, OR7H2P, RPL26P3, RPL17P45, RP11-142I2.1, HMGN2P16, CTD-3187F8.7, OR5BC1P, RP11-427G18.1, GOT2P5, OR5M2P, RP11-341B24.3, AC011513.3, OR4F6, DNM1P24, RP11-349A22.2, AC009947.5, SUMO2P2, ARL5AP2, RP11-583F24.5,
MMD2, NFU1P1, OR4C49P, TMEM225, RP13-539F13.2, MED15P3, AP000403.3, RPL5P31, TUBA3GP, KRTAP5-3, RP11-496I2.4, OR1N1, AC007204.3, GJA8, PASD1, RP11-167N4.5, RP4-614C10.4, CLUHP8, DPPA3P1, SBK2, AC066692.3, KHDC1L, OR5H15, RP11-78E6.1, PRAMEF13,
OR6C66P, RP11-260A9.1, AMYP1, CTB-31N19.2, PRAMENP, RP11-424E7.6, FUCA1P1, ICE2P2, OR10J1, ACOD1, RP11-615I2.3, C18orf63, LRRC74A, CPNE6, NHERF4, OR13C1P, HNRNPA1P19, RP11-321E2.7, OR52Y1P, OR4A6P, MTCO2P20, KRT18P45, OR51A1P, MIPEPP2, AC144838.2,
RP11-697E2.9, RP5-1119A7.11, EQTN, NBPF13P, FAM170A, IGHV3-75, MCHR1, RP11-321E2.9, LCN1, RPL7AP25, RP11-321E2.8, IGLV3-12, OR7E110P, RP11-536C10.20, RPS26P43, MED15P5, RP11-515C16.1, RP11-640M9.4, DNM1P32, IGKV1OR9-2, AC090505.5, ZDHHC20P1, USP17L3, ARL6IP1P1, USP17L18,
RPS23P2, NPM1P11, TRGV8, NKX6-3, RP11-430K21.2, IRX4, OR7E8P, HNRNPKP1, RP11-14J16.1, RP11-402P6.13, IGKV1OR2-1, HNRNPA1P60, POU4F2, LCN8, RP11-545G3.2, AC064853.3, CYP26C1, GUCA1A, EN1, OR1H1P, CH17-164J11.1, NOBOX, AC073135.4, OR10J3, SYCE3,
FAM86LP, RP11-810P12.1, BTNL3, PRAMEF14, B3GAT3P1, RP11-479F13.1, GPR179, KHSRPP1, IGLV4-3, FADS2B, IL17REL, IGKV1D-33, TBC1D3P3, USP17L1, MYO5BP1, ATP5MC1P8, RPL29P30, GAPDHP47, MARK2P9, WIZP1, SLC25A6P3, CTC-559E9.12, RP13-254B10.1, DMRTC1, RP11-119H12.3,
RP11-428J1.2, C8A, COX6CP16, RPL36AP45, ADAMTS8, RP11-388M20.7, OR13D3P, THAP12P4, CCNB2P1, AL121578.7, CTD-2266L18.1, HMGB3P21, AC004893.10, CTB-167G5.3, IGKV1OR10-1, FAM197Y7, IGLL1, RP11-686G8.1, C5orf58, USP17L15, KCNK16, USP17L17, SPHKAP, OR6C74, TREML3P,
ALG1L13P, IGLL3P, KRT17P5, APOC4-APOC2, RP11-551L14.7, UBQLNL, HNRNPA1P57, SLC4A1APP1, MRGPRX3, C9orf50, SCDP1, CCL4L2, CREB3L3, OR13D1, PMS2P6, NEFHP1, DUX4L18, TMEM132C, RP11-411B10.4, RP11-401E5.2, NODAL, OLIG3, CCL25, RPL6P12, SPDYE7P,
RP11-529J17.3, ZSWIM3, GPRC5D, RP11-411B10.5, DPPA3P2, AANAT, FNDC8, RP11-1099M24.8, HPX, KRT73, SPATA31F3, RXFP3, AC130360.7, RP11-490K7.4, KLK8, PROKR1, PHB1P20, RP11-153M7.1, CLCN1, RP11-295P22.2, HLA-DRB6, DMRTA2, UBE2L4, VSIG10L, PPIAL4F,
CT476828.20, SAMM50P1, RP11-17M15.2, ACR, CDC27P1, WBP1LP2, SRMP2, CH17-53B9.2, RP11-33A14.3, DNAH8, CPA1, RP11-315D13.1, GRK6P1, CHRNB2, FAM166AP7, DUX4L26, PCDHGA4, FAM197Y8, USP41P, NR2E3, CTAGE11P, AGXT2, CPNE9, RUFY4, CIMIP5,
ELOCP31, KCNH1, KRTAP5-4, PM20D1, HMGB3P20, SCN5A, ABC13-47488600E17.1, SLC13A2, XXBAC-BPG111L9.8, RP11-111F5.2, KRTAP10-11, RP11-154P18.2, KRT17P7, CT476828.21, CT476828.5, PDZD9, RP11-536P16.5, RPS5P7, RP11-62G11.1, RP11-402P6.12, CNTN2, ZNF812P, PPIAP19, CA7, KIF25,
PRICKLE3, LLNLR-304A6.2, CCKBR, NUTM2F, TECTB, FUT3, TMEM187, MICOS10P3, NBEAP3, NBPF17P, PSG10P, ZNF33BP1, DUX4L17, AF277315.13, HMGB1P46, GLYCTK, UNC119, RP11-552F3.12, SLC47A1P1, CCDC74A, DUSP13B, OVCH2, THAP10, RP11-727A23.1, BRAFP1
